# glycerophospholipid biosynthetic process

Organism: Xenopus tropicalis
Source: Gene Ontology annotations
Aspect: biological process
Evidence codes: IBA biological aspect of ancestor; IEA electronic annotation

The chemical reactions and pathways resulting in the formation of glycerophospholipids, any derivative of glycerophosphate that contains at least one O-acyl, O-alkyl, or O-alkenyl group attached to the glycerol residue.

Genes annotated directly (5):
- cecr5 (cat eye syndrome chromosome region, candidate 5 homolog): involved in, IBA
- mtmr4 (myotubularin related protein 4): acts upstream of or within, IEA
- mtmr3 (myotubularin related protein 3): acts upstream of or within, IEA
- dgke (diacylglycerol kinase epsilon): acts upstream of or within, IEA
- hdhd5 (haloacid dehalogenase like hydrolase domain containing 5): involved in, IBA

Further genes annotated to more specific terms (105):
- abhd4 (abhydrolase domain containing 4)
- abhd5 (abhydrolase domain containing 5)
- abhd8 (abhydrolase domain containing 8)
- agpat1 (1-acylglycerol-3-phosphate O-acyltransferase 1)
- agpat2 (1-acylglycerol-3-phosphate O-acyltransferase 2)
- arv1 (ARV1 homolog, fatty acid homeostasis modulator)
- bpnt1 (3'(2'), 5'-bisphosphate nucleotidase 1)
- bpnt2 (3'(2'), 5'-bisphosphate nucleotidase 2)
- cdipt (CDP-diacylglycerol--inositol 3-phosphatidyltransferase)
- cds1 (CDP-diacylglycerol synthase 1)
- cds2 (CDP-diacylglycerol synthase 2)
- cept1 (choline/ethanolamine phosphotransferase 1)
- chka (choline kinase alpha)
- chkb (choline kinase beta)
- chpt1 (choline phosphotransferase 1)
- crls1 (cardiolipin synthase 1)
- dgka (diacylglycerol kinase alpha)
- dgkb (diacylglycerol kinase beta)
- dgkd (diacylglycerol kinase delta)
- dgkh (diacylglycerol kinase, eta)
- dgki (diacylglycerol kinase, iota)
- dgkk (diacylglycerol kinase kappa)
- dgkz (diacylglycerol kinase, zeta)
- dpm1 (dolichyl-phosphate mannosyltransferase polypeptide 1, catalytic subunit)
- etnk1 (ethanolamine kinase 1)
- gpam (glycerol-3-phosphate acyltransferase, mitochondrial)
- hycc1 (hyccin PI4KA lipid kinase complex subunit 1)
- hycc2 (hyccin PI4KA lipid kinase complex subunit 2)
- impa1 (inositol(myo)-1(or 4)-monophosphatase 1)
- impa2 (inositol(myo)-1(or 4)-monophosphatase 2)
- inpp1 (inositol polyphosphate-1-phosphatase)
- ip6k1 (inositol hexaphosphate kinase 1)
- ip6k2 (inositol hexaphosphate kinase 2)
- itpka (inositol-trisphosphate 3-kinase A)
- itpkb (inositol-trisphosphate 3-kinase B)
- itpkc (inositol-trisphosphate 3-kinase C)
- lipi (lipase, member I)
- LOC100145789
- LOC100491113 (inositol-trisphosphate 3-kinase B)
- lpcat3 (lysophosphatidylcholine acyltransferase 3)
- mboat7 (membrane bound O-acyltransferase domain containing 7)
- mppe1 (metallophosphoesterase 1)
- mrpl47 (mitochondrial ribosomal protein L47)
- pcyt1a (phosphate cytidylyltransferase 1A, choline)
- pcyt1b (phosphate cytidylyltransferase 1B, choline)
- pcyt2 (phosphate cytidylyltransferase 2, ethanolamine)
- pemt (phosphatidylethanolamine N-methyltransferase)
- pgap1 (post-GPI attachment to proteins 1)
- pgap2 (post-GPI attachment to proteins 2)
- pgap3 (post-GPI attachment to proteins 3)
- pgap4 (post-GPI attachment to proteins GalNAc transferase 4)
- pgs1 (phosphatidylglycerophosphate synthase 1)
- pi4k2a (phosphatidylinositol 4-kinase type 2 alpha)
- pi4k2b (phosphatidylinositol 4-kinase type 2 beta)
- pi4ka (phosphatidylinositol 4-kinase, catalytic, alpha)
- pi4kb (phosphatidylinositol 4-kinase, catalytic, beta)
- piga (phosphatidylinositol glycan anchor biosynthesis class A)
- pigb (phosphatidylinositol glycan anchor biosynthesis class B)
- pigc (phosphatidylinositol glycan anchor biosynthesis class C)
- pigf (phosphatidylinositol glycan anchor biosynthesis class F)
- pigg (phosphatidylinositol glycan anchor biosynthesis class G)
- pigh (phosphatidylinositol glycan anchor biosynthesis class H)
- pigk (phosphatidylinositol glycan anchor biosynthesis class K)
- pigl (phosphatidylinositol glycan anchor biosynthesis class L)
- pigm (phosphatidylinositol glycan anchor biosynthesis class M)
- pign (phosphatidylinositol glycan anchor biosynthesis class N)
- pigo (phosphatidylinositol glycan anchor biosynthesis class O)
- pigp (phosphatidylinositol glycan anchor biosynthesis class P)
- pigq (phosphatidylinositol glycan anchor biosynthesis class Q)
- pigs (phosphatidylinositol glycan anchor biosynthesis class S)
- pigu (phosphatidylinositol glycan anchor biosynthesis class U)
- pigv (phosphatidylinositol glycan anchor biosynthesis class V)
- pigw (phosphatidylinositol glycan anchor biosynthesis class W)
- pigx (phosphatidylinositol glycan anchor biosynthesis class X)
- pigy (phosphatidylinositol glycan anchor biosynthesis class Y)
- pigz (phosphatidylinositol glycan anchor biosynthesis class Z)
- pik3c2a (phosphatidylinositol-4-phosphate 3-kinase catalytic subunit type 2 alpha)
- pik3c2b (phosphatidylinositol-4-phosphate 3-kinase catalytic subunit type 2 beta)
- pik3c2g (phosphatidylinositol-4-phosphate 3-kinase catalytic subunit type 2 gamma)
- pik3c3 (phosphatidylinositol 3-kinase catalytic subunit type 3)
- pik3ca (phosphatidylinositol-4,5-bisphosphate 3-kinase catalytic subunit alpha)
- pik3cb (phosphatidylinositol-4,5-bisphosphate 3-kinase catalytic subunit beta)
- pik3cg (phosphatidylinositol-4,5-bisphosphate 3-kinase catalytic subunit gamma)
- pikfyve (phosphoinositide kinase, FYVE finger containing)
- pip4k2a (phosphatidylinositol-5-phosphate 4-kinase, type II, alpha)
- pip4k2b (phosphatidylinositol-5-phosphate 4-kinase, type II, beta)
- pip4k2c (phosphatidylinositol-5-phosphate 4-kinase, type II, gamma)
- pip5k1b (phosphatidylinositol-4-phosphate 5-kinase, type I, beta)
- pip5k1c (phosphatidylinositol-4-phosphate 5-kinase, type I, gamma)
- pip5kl1 (phosphatidylinositol-4-phosphate 5-kinase-like 1)
- pisd (phosphatidylserine decarboxylase)
- pisdl (phosphatidylserine decarboxylase like)
- pld1 (phospholipase D1)
- pld2 (phospholipase D2)
- pmt (phosphoethanolamine methyltransferase)
- ptdss1 (phosphatidylserine synthase 1)
- ptdss2 (phosphatidylserine synthase 2)
- selenoi (selenoprotein I)
- slc30a5 (solute carrier family 30 (zinc transporter), member 5)
- tamm41 (TAM41 mitochondrial translocator assembly and maintenance homolog)
- tmem150a (transmembrane protein 150A)
- ttc7a (tetratricopeptide repeat domain 7A)
- ttc7b (tetratricopeptide repeat domain 7B)
- uvrag (UV radiation resistance associated)
- vac14 (Vac14 homolog)

Identifier: GO:0046474
Synonyms: glycerophospholipid anabolism; glycerophospholipid biosynthesis; glycerophospholipid formation; glycerophospholipid synthesis; phosphoglyceride biosynthesis; phosphoglyceride biosynthetic process
Parent terms: is a glycerophospholipid metabolic process; is a phospholipid biosynthetic process; is a glycerolipid biosynthetic process
Child terms with annotated genes: GPI anchor biosynthetic process (28); phosphatidylethanolamine biosynthetic process (9); phosphatidic acid biosynthetic process (15); phosphatidylglycerol biosynthetic process (3); phosphatidylcholine biosynthetic process (9); phosphatidylserine biosynthetic process (2); phosphatidylinositol biosynthetic process (5); CDP-diacylglycerol biosynthetic process (4); phosphatidylinositol phosphate biosynthetic process (35)
